# Carcinoma neuroendocrine

Organism: Homo sapiens
Source: miEAA, MNDR precursor

microRNAs (413):
hsa-mir-1297, hsa-mir-376c, hsa-mir-612, hsa-mir-200c, hsa-mir-130a, hsa-mir-1180, hsa-mir-1286, hsa-mir-27b, hsa-mir-655, hsa-mir-619, hsa-mir-1471, hsa-mir-1299, hsa-mir-659, hsa-mir-449a, hsa-mir-122, hsa-mir-345, hsa-mir-32, hsa-mir-627, hsa-mir-544a, hsa-mir-583, hsa-mir-222, hsa-mir-140, hsa-mir-642a, hsa-mir-330, hsa-mir-300,
hsa-mir-449c, hsa-mir-922, hsa-mir-184, hsa-mir-518b, hsa-mir-1258, hsa-mir-205, hsa-mir-421, hsa-mir-365b, hsa-mir-378a, hsa-mir-197, hsa-mir-1290, hsa-mir-448, hsa-mir-148a, hsa-mir-429, hsa-mir-423, hsa-mir-339, hsa-mir-525, hsa-mir-297, hsa-mir-769, hsa-mir-302e, hsa-mir-1469, hsa-mir-299, hsa-mir-744, hsa-mir-520c, hsa-mir-641,
hsa-mir-452, hsa-mir-1247, hsa-mir-577, hsa-let-7i, hsa-mir-660, hsa-mir-1181, hsa-mir-337, hsa-mir-378g, hsa-mir-551a, hsa-mir-632, hsa-mir-1224, hsa-mir-595, hsa-mir-484, hsa-mir-599, hsa-mir-605, hsa-mir-431, hsa-mir-132, hsa-mir-518e, hsa-mir-29a, hsa-mir-147a, hsa-mir-134, hsa-mir-526b, hsa-mir-590, hsa-mir-302a, hsa-mir-190b,
hsa-mir-323b, hsa-mir-4306, hsa-mir-1303, hsa-mir-483, hsa-mir-187, hsa-mir-378h, hsa-mir-96, hsa-mir-520g, hsa-mir-506, hsa-mir-539, hsa-mir-15b, hsa-mir-151a, hsa-mir-374b, hsa-mir-569, hsa-mir-1301, hsa-mir-338, hsa-mir-564, hsa-mir-10b, hsa-mir-610, hsa-mir-425, hsa-mir-107, hsa-mir-15a, hsa-mir-216b, hsa-mir-1275, hsa-mir-487b,
hsa-mir-873, hsa-mir-542, hsa-mir-663b, hsa-mir-2110, hsa-mir-1323, hsa-let-7c, hsa-mir-503, hsa-mir-552, hsa-mir-589, hsa-mir-202, hsa-mir-616, hsa-mir-211, hsa-mir-518f, hsa-mir-657, hsa-mir-130b, hsa-mir-382, hsa-mir-561, hsa-mir-1228, hsa-mir-497, hsa-mir-520d, hsa-mir-485, hsa-mir-301b, hsa-mir-608, hsa-mir-1202, hsa-mir-499a,
hsa-mir-935, hsa-mir-548c, hsa-mir-499b, hsa-mir-137, hsa-mir-181d, hsa-mir-511, hsa-mir-454, hsa-mir-1245b, hsa-mir-193b, hsa-mir-193a, hsa-mir-628, hsa-mir-100, hsa-mir-367, hsa-mir-125a, hsa-mir-593, hsa-mir-600, hsa-mir-372, hsa-mir-636, hsa-mir-30e, hsa-mir-646, hsa-mir-1236, hsa-mir-26b, hsa-mir-1915, hsa-mir-18b, hsa-mir-212,
hsa-mir-661, hsa-mir-532, hsa-mir-614, hsa-mir-1227, hsa-mir-1249, hsa-mir-199b, hsa-mir-18a, hsa-mir-302f, hsa-mir-217, hsa-mir-409, hsa-mir-544b, hsa-mir-200a, hsa-mir-216a, hsa-mir-320e, hsa-mir-378e, hsa-mir-34b, hsa-mir-494, hsa-mir-633, hsa-mir-361, hsa-mir-1273c, hsa-mir-422a, hsa-mir-3940, hsa-mir-654, hsa-mir-191, hsa-mir-3196,
hsa-mir-154, hsa-mir-433, hsa-let-7e, hsa-mir-106a, hsa-mir-519b, hsa-mir-383, hsa-mir-198, hsa-mir-346, hsa-mir-3148, hsa-mir-648, hsa-mir-432, hsa-mir-215, hsa-mir-663a, hsa-mir-500b, hsa-mir-498, hsa-mir-30d, hsa-mir-601, hsa-mir-323a, hsa-mir-1245a, hsa-mir-136, hsa-mir-369, hsa-mir-3151, hsa-mir-638, hsa-mir-99a, hsa-mir-2355,
hsa-mir-192, hsa-mir-944, hsa-mir-379, hsa-mir-520a, hsa-mir-196b, hsa-mir-188, hsa-mir-500a, hsa-mir-582, hsa-mir-17, hsa-mir-147b, hsa-mir-127, hsa-mir-298, hsa-mir-571, hsa-mir-155, hsa-mir-647, hsa-mir-640, hsa-mir-548b, hsa-mir-602, hsa-mir-99b, hsa-mir-675, hsa-mir-33b, hsa-mir-342, hsa-mir-28, hsa-mir-545, hsa-mir-557,
hsa-mir-567, hsa-mir-21, hsa-mir-524, hsa-mir-106b, hsa-mir-885, hsa-mir-1827, hsa-mir-224, hsa-mir-411, hsa-mir-668, hsa-mir-23b, hsa-mir-489, hsa-mir-938, hsa-mir-518c, hsa-mir-93, hsa-mir-23a, hsa-mir-508, hsa-mir-30b, hsa-mir-208b, hsa-mir-143, hsa-mir-617, hsa-mir-718, hsa-mir-662, hsa-mir-767, hsa-mir-635, hsa-mir-758,
hsa-mir-520h, hsa-mir-33a, hsa-mir-301a, hsa-mir-20b, hsa-mir-492, hsa-mir-766, hsa-mir-519d, hsa-mir-326, hsa-mir-2861, hsa-mir-519c, hsa-mir-146a, hsa-mir-513c, hsa-mir-19a, hsa-mir-410, hsa-mir-658, hsa-mir-625, hsa-mir-149, hsa-mir-335, hsa-mir-10a, hsa-mir-501, hsa-let-7g, hsa-mir-591, hsa-mir-624, hsa-mir-139, hsa-mir-328,
hsa-mir-133b, hsa-mir-302d, hsa-mir-711, hsa-mir-510, hsa-mir-373, hsa-mir-765, hsa-mir-450b, hsa-mir-495, hsa-mir-145, hsa-mir-502, hsa-mir-615, hsa-mir-378f, hsa-mir-135b, hsa-mir-1229, hsa-mir-517c, hsa-mir-3163, hsa-mir-1271, hsa-mir-302b, hsa-mir-491, hsa-mir-320a, hsa-mir-362, hsa-mir-325, hsa-mir-603, hsa-mir-374a, hsa-mir-592,
hsa-mir-331, hsa-mir-1256, hsa-mir-570, hsa-let-7d, hsa-mir-223, hsa-mir-519e, hsa-mir-520f, hsa-mir-493, hsa-mir-98, hsa-mir-20a, hsa-mir-1183, hsa-mir-451a, hsa-mir-630, hsa-mir-371a, hsa-mir-520e, hsa-mir-31, hsa-mir-505, hsa-mir-520b, hsa-mir-4257, hsa-mir-370, hsa-mir-1909, hsa-mir-186, hsa-mir-150, hsa-mir-1305, hsa-mir-424,
hsa-mir-214, hsa-mir-195, hsa-mir-22, hsa-mir-126, hsa-mir-340, hsa-mir-141, hsa-mir-1266, hsa-mir-378b, hsa-mir-381, hsa-mir-1260a, hsa-mir-324, hsa-mir-384, hsa-mir-504, hsa-mir-611, hsa-mir-637, hsa-mir-142, hsa-mir-34a, hsa-mir-708, hsa-mir-1207, hsa-mir-513b, hsa-mir-3186, hsa-mir-490, hsa-mir-1287, hsa-mir-650, hsa-mir-507,
hsa-mir-190a, hsa-mir-376b, hsa-mir-365a, hsa-mir-488, hsa-mir-1293, hsa-mir-1296, hsa-mir-25, hsa-mir-183, hsa-mir-146b, hsa-mir-378c, hsa-mir-760, hsa-mir-185, hsa-mir-363, hsa-mir-221, hsa-mir-208a, hsa-mir-1322, hsa-mir-144, hsa-mir-95, hsa-mir-29c, hsa-mir-210, hsa-mir-598, hsa-mir-517a, hsa-mir-575, hsa-mir-451b, hsa-mir-92b,
hsa-mir-296, hsa-mir-27a, hsa-mir-455, hsa-mir-572, hsa-mir-200b, hsa-mir-378i, hsa-mir-487a, hsa-mir-621, hsa-mir-652, hsa-mir-933, hsa-mir-181c, hsa-mir-584, hsa-mir-1234, hsa-mir-642b, hsa-mir-152, hsa-mir-596, hsa-mir-151b, hsa-mir-523, hsa-mir-449b, hsa-mir-30a, hsa-mir-204, hsa-mir-629, hsa-mir-302c, hsa-mir-671, hsa-mir-622,
hsa-mir-377, hsa-mir-574, hsa-mir-1179, hsa-mir-148b, hsa-mir-1231, hsa-mir-874, hsa-mir-375, hsa-mir-182, hsa-mir-942, hsa-mir-527, hsa-mir-1246, hsa-mir-522, hsa-mir-34c
